Organism: Danio rerio
Source: FishEnrichr library GO Cellular Component 2018
Set type: genes annotated to a Gene Ontology cellular component

Genes (16):
vti1a, klhl12, sec22ba, sec31b, sec22bb, sec23a, sar1b, pef1, gosr2, sec16b, uso1, sec31a, sec23b, sar1ab, sec13, vti1b

Set: ER to Golgi transport vesicle membrane (GO:0012507)
